Set: MP:0008642 decreased circulating interleukin-1 beta level
Species: Mus musculus
Database: Enrichr library MGI Mammalian Phenotype 2017
Set type: genes associated with a phenotype

Genes (13):
- Nfkbib (nuclear factor of kappa light polypeptide gene enhancer in B cells inhibitor, beta)
- Tlr2 (toll-like receptor 2)
- Nlrp3 (NLR family, pyrin domain containing 3)
- Prkce (protein kinase C, epsilon)
- Nfe2l2 (nuclear factor, erythroid derived 2, like 2)
- Ifit2 (interferon-induced protein with tetratricopeptide repeats 2)
- Il1b (interleukin 1 beta)
- Il6ra (interleukin 6 receptor, alpha)
- Tnf (tumor necrosis factor)
- Pycard (PYD and CARD domain containing)
- Tnfrsf1a (tumor necrosis factor receptor superfamily, member 1a)
- Parp1 (poly (ADP-ribose) polymerase family, member 1)
- F3 (coagulation factor III, tissue factor)
